# glycogen storage disease

Organism: Homo sapiens
Source: Alliance of Genome Resources disease annotations
Evidence codes: IAGP association of genotype and phenotype; IEA electronic annotation

A glycogen metabolism disorder that has material basis in enzymes deficiencies necessary in the processing of glycogen synthesis or breakdown within muscles, liver, and other cell types.

Associated genes (14):
- GYG1 (glycogenin 1): implicated, IAGP
- GYS2 (glycogen synthase 2): implicated, IAGP PMID:9691087
- PFKL (phosphofructokinase, liver type): implicated via orthology, IEA based on PFK1 (Sce), PFK2 (Sce)
- PFKM (phosphofructokinase, muscle): implicated via orthology, IEA based on PFK1 (Sce), PFK2 (Sce)
- PFKP (phosphofructokinase, platelet): implicated via orthology, IEA based on PFK1 (Sce)
- PHKA1 (phosphorylase kinase regulatory subunit alpha 1): implicated, IAGP PMID:12825073
- PHKA2 (phosphorylase kinase regulatory subunit alpha 2): implicated, IAGP PMID:7711737
- PHKG2 (phosphorylase kinase catalytic subunit gamma 2): implicated via orthology, IEA based on Phkg2 (Rno) | implicated, IAGP PMID:8896567
- PRKAG2 (protein kinase AMP-activated non-catalytic subunit gamma 2): implicated, IAGP PMID:15877279
- PYGB (glycogen phosphorylase B): implicated via orthology, IEA based on pygl-1 (Cel)
- PYGL (glycogen phosphorylase L): implicated via orthology, IEA based on pygl-1 (Cel) | implicated, IAGP PMID:9536091
- PYGM (glycogen phosphorylase, muscle associated): implicated via orthology, IEA based on pygl-1 (Cel)
- RBCK1 (RANBP2-type and C3HC4-type zinc finger containing 1): implicated, IAGP
- SLC2A2 (solute carrier family 2 member 2): implicated, IAGP PMID:9354798

Further genes annotated to more specific terms (17):
- PRKAG3 (protein kinase AMP-activated non-catalytic subunit gamma 3)
- PGM5 (phosphoglucomutase 5)
- GBE1 (1,4-alpha-glucan branching enzyme 1)
- PGAM2 (phosphoglycerate mutase 2)
- PRKAG1 (protein kinase AMP-activated non-catalytic subunit gamma 1)
- PHKB (phosphorylase kinase regulatory subunit beta)
- HIF1A (hypoxia inducible factor 1 subunit alpha)
- GYS1 (glycogen synthase 1)
- AGL (amylo-alpha-1,6-glucosidase and 4-alpha-glucanotransferase)
- G6PC1 (glucose-6-phosphatase catalytic subunit 1)
- LAMP2 (lysosome associated membrane protein 2)
- GAA (alpha glucosidase)
- ALDOA (aldolase, fructose-bisphosphate A)
- ENO3 (enolase 3)
- SLC37A4 (solute carrier family 37 member 4)
- LDHA (lactate dehydrogenase A)
- PGM1 (phosphoglucomutase 1)

Identifier: DOID:2747
Synonyms: glycogenoses; glycogenosis; glycogen storage diseases
Parent terms: is a glycogen metabolism disorder
Child terms with annotated genes: Danon disease (1); glycogen storage disease XV (1); glycogen storage disease IX (4); liver glycogen storage disease (1); muscle glycogen storage disease (1); glycogen storage disease X (1); glycogen storage disease XI (1); glycogen storage disease XII (1); glycogen storage disease XIII (1); congenital disorder of glycosylation It (2); glycogen storage disease I (2); lethal congenital glycogen storage disease of heart (3); glycogen storage disease VII (2); glycogen storage disease V (2); glycogen storage disease III (1); glycogen storage disease IV (1); glycogen storage disease II (1); glycogen storage disease VI (1)
